Phenotype: germ plasm mRNA localization
Species: Danio rerio
Database: ZFIN single-gene phenotypes, by affected structure or process
Description: Any process in which mRNA is transported to, or maintained in, the germ plasm.
Identifier: GO:0019094
Synonyms: establishment and maintenance of germ plasm mRNA localization; germ plasm mRNA localisation
Parent terms: is a germ plasm RNA localization; is a intracellular mRNA localization involved in anterior/posterior axis specification
Aspect: biological process

Genes whose perturbation gives this phenotype (1):
- buc (bucky ball): (arrested) buc<p106re/p106re> ZDB-PUB-090309-1; (process quality) buc<p106re/p106re> ZDB-PUB-090309-1
